hsa-miR-1296
Homo sapiens, Harmonizome dataset TargetScan Predicted Nonconserved microRNA Targets

microRNA 1296. microRNAs (miRNAs) are short (20-24 nt) non-coding RNAs that are involved in post-transcriptional regulation of gene expression in multicellular organisms by affecting both the stability and translation of mRNAs. miRNAs are transcribed by RNA polymerase II as part of capped and polyadenylated primary transcripts (pri-miRNAs) that can be either protein-coding or non-coding. The primary transcript is cleaved by the Drosha ribonuclease III enzyme to produce an approximately 70-nt stem-loop precursor miRNA (pre-miRNA), which is further cleaved by the cytoplasmic Dicer ribonuclease to generate the mature miRNA and antisense miRNA star (miRNA*) products. The mature miRNA is incorporated into a RNA-induced silencing complex (RISC), which recognizes target mRNAs through imperfect base pairing with the miRNA and most commonly results in translational inhibition or destabilization of the target mRNA. The RefSeq represents the predicted microRNA stem-loop. [provided by RefSeq, Sep 2009] (NCBI Entrez Gene Database, 100302150)

Link: http://www.targetscan.org/cgi-bin/targetscan/vert_70/targetscan.cgi?mirg=hsa-miR-1296
Set type: microRNA
Association: target gene-microRNA associations predicted using nonconserved miRNA seed sequences
Measurement: association by computational motif search

Genes (188):
DARS1, ELAC1, RNF123, MUC4, SCUBE2, STOML1, CHRNB4, PDZK1IP1, ZNF26, USP47, STON1-GTF2A1L, TGDS, LZTR1, MTRNR2L8, PPP1R11, SLC15A2, ERV3-1, TRIL, SLC38A5, ZNF470, COPZ2, BRAP, NRCAM, CECR2, TOMM40L,
KANSL2, MTRNR2L1, NLRX1, RIPOR3, ENHO, CTU1, TRIM14, SYN1, OGG1, WDHD1, PSMD9, MPP2, UGT3A1, SPATA33, KRT74, FOXJ2, NIPAL4, SETDB1, POLR2C, PKLR, POLA1, CDH1, PLCB3, SGTA, SLC25A28,
ZNF488, BCL2L15, SEC16B, PLAG1, AGGF1, VPS37C, UNC5CL, SYN2, RASD2, EMB, NOTCH2, LRATD2, ARHGEF17, SRSF2, EGR2, PHKB, PPP1R14C, RCBTB1, WNK1, MTA1, IFITM5, IGDCC3, SOX10, CDCA5, SUV39H1,
NRG2, CCDC141, UFM1, FGF11, ERBB2, SFPQ, ATP6V1A, GPR62, TMEM94, REEP2, SBF1, HK2, RUSF1, GCK, CYP4V2, MACIR, ECM2, ACKR2, BMPER, EPGN, APPL1, PATE4, CTC1, FRAT1, DDHD2,
FNDC10, DCP1A, SLC6A15, CLEC12B, PTCH1, SMYD1, RCOR3, ADPRM, SIRAL1, SRPK1, TAF4B, SNRNP48, GRAP, CADM1, GCSAM, NDE1, CFAP97D1, SRD5A1, CAMK2G, PHF24, MBL2, RALGAPA2, CNTNAP3B, VASH1, CACNB1,
CWC22, FCN2, KLHL31, SLC25A2, MTRNR2L4, LRRTM3, TMED7, TMEM138, SIM1, ARCN1, IPMK, ZNF195, KIF5B, CYB5D1, MTRNR2L10, SLC5A5, PTGDR, CNTNAP3, GALNT10, UBQLN2, FANCA, CD300LG, CRYL1, GNG2, CSDE1,
KIAA0040, BLOC1S2, LPXN, TIMM17A, NKD1, ECPAS, CHTF8, CNST, NUTM2G, TMEM242, ATOH8, TMEM43, CHRNA10, TMEM255A, PIRT, HOXA11, MTRNR2L3, NKTR, NT5E, CFAP61, CRTC3, GFOD2, RB1, SLU7, GCC1,
SLC66A1LP, ABL2, RHPN1, ASPH, TBC1D25, SKP1, KMO, CGGBP1, REG4, SIX1, RGS18, FGFR1, ELOVL2
